L3MBTL3 (L3MBTL histone methyl-lysine binding protein 3)
Homo sapiens, ChEA3 tissue library, fibroblast

Content: genes co-expressed with the factor in samples of this tissue

Co-expressed genes (300):
FNIP1, CSNK1A1, TBL1XR1, MARCKS, FAM171B, ARID5B, MIER1, SFTPB, PTEN, RP11-111F16.2, DPYSL2, FGF22, RP11-57G10.1, RP11-466F5.6, KLHL24, TSPYL1, PPP1CB, TRA2A, ZDHHC8BP, RAP2C, TAPBP, HBP1, ZNF662, NUDT3, DGKB,
PCDHGA8, AC068044.1, TLK1, STAT2, CDH18, PHACTR2, ATRX, ZC3H11B, ETNK1, CFAP97D1, C6orf62, PATE2, HSPB3, AEBP2, RERG, FOS, KMT2C, MORF4L1, IFITM2, GLRXP3, RPL3P5, LRTM1, BOLL, SEC22B, TMC8,
RPS16P9, NR1I3, DEDD, CFAP263, RPL3P12, RP11-288E14.2, RPL5P8, RP11-362F19.2, LYL1, EEF1GP1, DNAJC3, MAP9, EEF1A1P8, FTLP5, BICC1, CTD-2547L16.3, EIF2S3, CHP1, PAFAH1B2, RUNX1T1, AC009120.3, TUT7, SEC14L4, DMBT1L1, HECA,
MKRN9P, RP11-234B24.6, MDS2, N4BP2L2, CSNK2A2, PRDM1, TRAPPC2, JAK3, TMEM150B, DCUN1D1, GGT6, DIPK2A, CIROZ, FUT6, RNF217, EEF1A1P2, CTD-2651C21.3, CTTN, PAN3, TP53BP1, RPL36AP15, BNIP3L, MRPS36P1, PELI2, SCNN1G,
RAP2B, TMEM154, TOR1AIP2, ZFX, CACUL1, C2orf80, RP11-278L15.6, HELZ, RPL23AP12, ITPR2, FTL, TULP4, ATP1B4, TRPV3, RP11-407P2.1, RP11-9D8.1, NBPF17P, PINLYP, RGPD5, TPT1P2, PTPN7, ANKLE1, PIGBOS1, STOM, EML4,
RALGAPA1, CD300LG, ANXA2P1, PHYHD1, AC067945.3, RP11-64K7.1, RALGAPA2, RAB33B, EYA3, SPCS2P4, SLC24A2, FTLP2, LRCH2, CEP162, SAMD8, EEF1A1P36, CX3CL1, RP11-611O2.3, PDS5B, TCAM1P, FMO4, RAPGEF2, NOS2P3, HYAL4, ERO1A,
CHD9, SAR1A, MCHR2, SLIT1, CLEC4C, CAPZA1, THRAP3, AC018463.5, THUMPD1, RNF223, ABCA5, STAC2, IDH1, UBE4A, UFL1, TOB1, KCP, VPS13B, WNT9B, VPS13C, SLIRP-OT1, TUT4, NYAP2, RPL7P33, DBT,
SDR42E1, MLLT10, OTUD6A, FOXL2NB, PPP6R3, TRPM6, ZNF117, WASHC2EP, FKBP1C, SLC36A2, URGCP-MRPS24, TSC1, STXBP3, TIA1, SRSF6, RP11-583F2.1, GPAA1P2, RPL3P9, RPL3P11, G6PC1, LSM12, SIDT1, REV3L, SRGAP3, RSPH10B2,
PCNP, RBMS3, IPCEF1, HRH4, SLC30A2, FTLP14, ZNF518A, PRORY, TLL2, RPL21P2, BTBD8, ACER1, ANKRD36BP1, NLRP11, UBR2, CFAP107, PIP4K2A, PTPN13, AC156455.2, FCRL3, ASH1L, CTD-2313J17.3, TEX35, ELMO1, SLC47A2,
RP11-85G20.2, PBOV1, SDCBPP2, GP6, ZC3H11A, RSPH10B, TMPRSS11BNL, FAM9C, RPL5P1, TAL1, NANOGP1, ZNF518B, PTGFRN, PHACTR1, NFIA, IYD, SLC23A3, NLRP12, SERINC5, FTLP15, TXLNA, BAZ2B, CA5B, CYP17A1, STRN3,
XXBAC-BCX105G6.12, OR4A14P, RPL7P50, RPL7P7, RPL31P50, GABRG3, TBC1D27P, LUM, BAG4, EIF1AY, TNRC6B, CYP2B7P, ARID2, PLEKHA5, RP11-290L7.5, RPL5P15, CEACAM22P, MRPL57P7, FRRS1L, BORCS7-ASMT, RP13-88F20.1, RP11-136I14.3, RPL3P8, ZBTB20, FOXI3,
LARP1BP1, RPS18P13, RPL9P2, TEKT4P2, INO80D, CD8A, IFT88, CCDC66, APOC1P1, RAB3D, GNG7, PRICKLE2, PSG10P, SHH, METTL21EP, AC008074.1, PXK, AKR7L, SSPN, GAPDHP2, POTEH, CAPS2, PRXL2C, RPL23AP74, UGT2B15
